Organism: Mus musculus
Source: miEAA, miRTarBase mature

microRNAs (6):
mmu-miR-1894-5p mmu-miR-216b-5p mmu-miR-3473c mmu-miR-3971 mmu-miR-669h-3p mmu-miR-669k-3p

microRNA set: Golga7b
